Organism: Rattus norvegicus
Source: PathWhiz, Enrichment Map gene sets
Note: members projected from human orthologs

Genes (19):
Idi1 Msmo1 Fdft1 Soat1 Fdps Lipa Ggps1 Sqle Pmvk Cyp51 Tm7sf2 Ebp Acat2 Hsd17b7 Lss Hmgcr Dhcr24 Mvd Sc5d

Pathway: CHILD Syndrome
Identifier: PW000096
